# NSC215718

Organism: Homo sapiens
Source: Probes & Drugs

Targets (10):
- ALDH1A1 (aldehyde dehydrogenase 1 family member A1): biochemical pActivity 5.5
- FBXO3 (F-box protein 3): biochemical pActivity 4.75
- FFP: biochemical pActivity 4.45
- GAA (alpha glucosidase): biochemical pActivity 4.4
- KDM4E (lysine demethylase 4E): biochemical pActivity 4.5
- KMT2A (lysine methyltransferase 2A): biochemical pActivity 4.55
- MAPK1 (mitogen-activated protein kinase 1): biochemical pActivity 4.45
- MAPT (microtubule associated protein tau): biochemical pActivity 4.93
- MEN1 (menin 1): biochemical pActivity 4.55
- RORC (RAR related orphan receptor C): biochemical pActivity 4.93
